Gene set: MP_ABNORMAL_MIDBRAIN_SIZE
Species: Mus musculus
Database: MSigDB 2026.2.Mm, Mammalian Phenotype Ontology
Description: deviation from the average range of midbrain size compared to normal
Exact source: MP:0012088

Members (30):
Dync2i2 Apaf1 Shh Dennd1a Otx1 Cit Six3 Pak1ip1 Tubb2b Csnk2a1 Rax Kdm2b Ccnf Smg9 Cripto Hgs Cycs Dkk1 Ssbp3 Hsd17b7 Erf Otx2 Ift88 Pign Casp9
Usp14 Dyrk1a Lmnb1 En1 Dync2i1
